demethylase activity
Rattus norvegicus, Gene Ontology annotations

Catalysis of the removal of a methyl group from a substrate.

Identifier: GO:0032451
Parent terms: is a catalytic activity
Child terms with annotated genes: sterol 14-demethylase activity (1); DNA demethylase activity (5); oxidative RNA demethylase activity (7); protein demethylase activity (31)
Aspect: molecular function
Evidence codes: IBA biological aspect of ancestor; IDA direct assay; IEA electronic annotation; ISO sequence orthology

Genes annotated directly (6):
- Cyp3a2 (cytochrome P450, family 3, subfamily a, polypeptide 2): enables, IDA PMID:12971802
- Alkbh4 (alkB homolog 4, lysine demethylase): enables, IEA
- Cyp1a1 (cytochrome P450, family 1, subfamily a, polypeptide 1): enables, IDA PMID:10915793; IDA PMID:11370669
- Cyp3a23-3a1 (cytochrome P450, family 3, subfamily a, polypeptide 23-polypeptide 1): enables, IDA PMID:12971802; IDA PMID:18057719
- Mmachc (metabolism of cobalamin associated C): enables, IBA; ISO
- Cyp1a2 (cytochrome P450, family 1, subfamily a, polypeptide 2): enables, ISO

Further genes annotated to more specific terms (39):
Kdm2b, Kdm1b, Riox1, Jmjd6, Kdm3b, Riox2, Kdm1a, Rsbn1, Mettl3, Rsbn1l, Phf2, Kdm5d, Phf8l, Kdm4a, Kdm5c, Kdm4b, Kdm3a, Rad23a, Kdm6b, Kdm4d, Kdm6a, Alkbh7, Fto, Kdm2a, Rad23b,
Kdm5b, Hr, Cyp51, Jmjd1c, Kdm8, Kdm7a, Kdm5a, Alkbh2, Alkbh1, Kdm4c, Uty, Alkbh3, Alkbh5, Phf8
